lateral hypothalamic area, anterior part
Homo sapiens, Harmonizome dataset Allen Brain Atlas Prenatal Human Brain Tissue Gene Expression Profiles

Set type: tissue
Association: gene-tissue associations by differential expression of gene across tissues
Measurement: gene expression by microarray

High expression (790):
CPA4, LINC00626, CACNA2D2, ATP6V0A1, GNAS, EMC7, AFAP1-AS1, FRMD7, SNU13, MAGEL2, ONECUT3, BLCAP, HRH4, ONECUT2, IGSF1, CLIC5, PNLIPRP2, PRH1, AVP, CCL18, GSTM1, OXT, SFXN5, TSGA10IP, FEZF1,
ARC, C22orf42, SLC6A1, ASIC4, GHRH, CSRP3, CEACAM4, TMEM145, PEG10, GNRH1, SLC26A9, GNA15, AMHR2, STK26, FAM24B, HPCAL4, WWP2, CITED1, PDIA3, SIX6, TRIB2, TLK1, SLC46A2, APOD, ADAM21,
B3GNT1, BABAM2, PODNL1, CENPVL1, BAIAP3, LURAP1, PNMA3, GRK2, PLD6, MAEA, USP45, PCSK1, ZSCAN4, CMTM2, GPR83, SLIRP-OT1, GSTM4, IGSF10, ACAD9, PRXL2B, DDC, TPST1, FCN1, PREPL, GRIN3B,
MANSC4, OTP, MAGED1, AWAT2, PMFBP1, SNRPN, NMS, GSC, SCAMP5, FAM156A, ARHGAP36, PMCHL2, ADGRA1, RFPL4A, ZFHX3, ECEL1, FAM209B, SLC12A5, HCRT, LOC100131170, WFDC1, CRELD2, DDIT3, MLYCD, GARRE1,
CLPTM1L, SHISAL2A, KCNIP1, PDIA3P1, BCO2, LOC646548, ENGASE, SYNDIG1L, CFC1, TRIM29, MEI1, APMAP, INPP5F, PJA1, ZIC3, STAR, DHRS2, SUSD4, XKR7, CST3, DNAJB2, MT1E, NTRK1, LGALS14, PLEKHB1,
DCUN1D2, SRPRA, LHX8, NOVA1, TSPAN7, TPO, RD3, LOC200726, NDUFC1, VWC2, ALK, PTGER3, CDHR2, PAH, SOX13, BMP8A, HSD17B6, MT1H, MT1M, DIO3OS, GNA12, CAMKMT, LOC100129935, UBE2D4, PDYN,
NBDY, ZFHX4-AS1, AFAP1L2, TLCD1, MX1, ONECUT1, ZFP42, CCNDBP1, MUL1, HSPA5, RET, SGSH, PLD3, COX8A, LNP1, CLN8, HMGN3-AS1, SYT12, ALDH5A1, SPINK6, GCNT3, NOMO1, CLSTN1, NDUFS8, MIR7-3HG,
CITED4, GALNTL5, GABRE, SYT17, LRRC69, HAPLN3, TMX4, RTP1, CBX6, PGAP4, SMPX, BOLL, GFRA1, LRRC37A3, ABTB3, LILRA3, NPFF, AQP11, HLA-DQA2, TM6SF2, TMEM255A, ZNF483, NDUFC2, S100B, THEM4,
MMD2, GAL, MRPL20, URB1-DT, ASH1L-AS1, EGFL6, MAPRE3, VDR, RAB5A, PIGZ, C2orf92, GNPTG, ANGPTL6, CD200, LOC155060, PROC, TMEM42, PTPRE, PMCH, NME9, PARK7, ITPR3, CRYBB2, PLSCR5, BHMT2,
LOC389834, RABGGTB, MTO1, ARL8B, MAP2K4, SLC51A, ZNF521, TMEM41B, IRF4, IGIP, ACY3, ZCCHC24, TMC4, BEX4, RGS9, CYP2A6, DIRAS3, SDCBP2, MT3, ASB11, ALDOC, FOS, ANO1, MAGI1, INSM2,
MYH7, NRIP1, PABPC1L2B, NDN, VAV1, TRAF3IP2, CHIA, CADM1, ACO2, NECTIN1, FBXO7, PRSS3, PEG3, TH, CBLN1, CST5, DBNDD2, RAMAC, VWA1, MT1L, NUDT19, RAD51AP2, USP51, MMGT1, BEX2,
PRSS1, PHYHIPL, TTC39A, LARP1, LITATS1, TLL2, SLC35F4, NOP56, PTGER1, EPB41L1, EPAS1, RFTN1, ZMYND12, CA10, ABAT, STBD1, SMOX, NEU4, OGDHL, GABRA3, LGALS13, DAPL1, SLC44A3, DZIP1, SLC25A18,
LINC01120, PKD1L2, SBDSP1, TRIM47, CHST4, TMEM91, CALCR, TRH, KLHDC9, PACRG, DRC1, CD81, CEACAM21, NDRG2, TM2D1, GPR6, TCEAL6, TRAF1, SPOCK2, GSPT2, UTRN, SDS, ABHD1, HPCAL1, PLPP4,
MLLT1, PRDM13, NSF, PDGFB, ERAS, CAMTA1, NKX2-2, CIB4, KSR2, ELMO3, LOC441204, SEPTIN8, GNMT, SLC3A1, NDRG4, GPR26, PRRT3, ITPKB, TRO, ISCU, DNAJB12, ZIC4, FNDC9, SPRN, SRD5A1,
PAM, IL17RA, MDN1, DDRGK1, STEAP1B, ESYT3, TMSB4Y, KRT18P65, PSD2, LRRC38, ZNF713, NKX6-2, RIMOC1, CCDC154, LINC00473, SERPINE2, MYO7A, COPRS, CT45A6, GHR, PRDM12, CLDN10, SLC25A48, GAN, NDUFS6,
EID1, MAOA, SLCO2A1, SALL2, TENT5A, RILPL1, NMB, TMEM190, VAX1, ZNF295-AS1, FAM3B, NCAM1, SELENOF, SLC6A11, NLGN3, SCAMP3, SLC50A1, FLJ13224, SLC15A2, SLC9D1, LINC03124, MALL, SLC27A4, PTPRA, ALDH4A1,
SUSD2, CHST6, PIP5KL1, MEST, NPTX2, KCNA5, ABHD14A, CAPRIN2, SPAG17, C5orf52, IRF1, QPCT, MT1G, BORCS8, RRAD, MINAR2, TMEM130, FAM167A, STARD7-AS1, SLC9A1, ANKRD18A, PCDHGB4, FHL5, SLC24A3, SPCS2,
HSPA1A, MED10, LOC643201, LHPP, IFIT2, PASD1, OLIG2, ISL1, PRSS3P2, KCNJ5-AS1, SCN3B, OLFM4, CIBAR2, CLCN3, ARHGAP31, TRAPPC3L, MAGIX, MAGED4B, C1D, CPLX4, ISOC2, TBXAS1, KLLN, TERF2IP, DIO3,
DNAH6, ZNF205-AS1, PACSIN1, DIPK1C, TMEM259, LOC388882, ZNF280A, SIAE, IKZF5, HLA-DQB1, KRT18, DENND1C, DCUN1D1, WNT4, PRKAR2A, ATXN3, TAC3, DEF6, AIG1, PLCD4, PTH1R, KLK13, TOR1B, AGMO, PGAM1,
SLC7A3, MYOZ1, TRHR, TTC7B, CHST7, SLC5A6, SULT1C2, ANKRD55, SPTLC2, SMCO4, CRABP2, MANBAL, PIWIL2, TTC8, IFITM10, DRD5, LINC01549, SOX10, GABARAPL3, CD8B, CXCL3, LPO, ZIC1, ACKR2, HMX2,
GYG2, LOC100133091, ZPLD1, SLC22A17, SLA2, RIMS3, SNPH, RAMP1, ERBB3, SAMD3, LOC649294, SHROOM2, PAQR9, WNK1, HIGD1C, ATG9A, ABHD11, DPY19L2P3, PNPLA6, CLC, KLHL41, POLR2I, SRP14, BCAP31, NRXN3,
FAM216A, ACSL6, NDUFA8, SFTA3, MAOB, POLR2L, TMEM184C, KAT2B, C22orf23, ARHGAP26, SHC2, RNASET2, AGPAT1, CFAP70, JAKMIP1, FKBP2, DOCK10, DOCK6, MEGF8, DNASE1L3, LHFPL1, LOC642441, BOLA3, FGF1, APOE,
PCBD1, SAXO4, VPS4B, SEC61A1, SIGLEC14, LOXL1, SCFD1, PRR4, ARHGEF17, UBAP1, TCN2, CD27, SH2D3C, GPRASP2, BDH1, RAB40AL, NDUFS3, EGR1, SLC22A3, NAPG, PSMB10, AGFG2, DENND5A, ENOSF1, TLE6,
FAM133A, TBC1D22A, SIKE1, LONRF3, STX11, CX3CL1, MYDGF, JDP2, DENND2B, LAIR2, RYBP, TNFSF11, YWHAH, TMEM147, LRIG1, SYCE3, RUBCN, PRR18, CPA3, MRAP2, RTL9, SRPK3, ABLIM2, LINC00207, C1DP3,
MARCHF10, TDRD12, MAGEE1, KLHL40, ATP5MG, DNAJC5, C12orf76, SNHG20, WIPF2, PAPSS2, PGM3, LGALS16, MT1B, KLHDC8B, GMPR, SND1, KANK1, CBR1, SIX3, LRRC25, ANKS1A, LCMT1, RAB31, TSPAN33, KLK10,
SLC6A12, PTS, RGS13, LOC728392, PPP1R13B, CARMIL1, PPP1R9A, P4HTM, OLIG1, CHCHD10, LOC150519, RADX, AMPD3, DPYS, ASCL4, RHBDF1, SLC4A4, HSD17B4, MAT1A, PDGFRL, SLC32A1, TMEM235, VPS13D, POMGNT1, PPP1R3D,
GRIK4, ZSCAN12, LOC151174, CARINH, CORIN, UBXN11, TSPAN4, APOOL, ERMP1, TTPAL, KCNE5, CTXN2, EVPLL, FBXL9P, GYG1, TNMD, SERPINF1, ERICH2, ABHD12, EPS8L2, SGSM1, ORAI2, IQSEC3, PNOC, KCNB1,
L3MBTL2, MROH8, ALDOB, VWC2L, SULF2, PMS2P1, SPTLC1, MORN4, DYRK4, TSPAN3, TLE2, KLRC3, FMO2, CERT1, ETS2, TBC1D24, TNFRSF6B, SLC26A11, SCARF2, DGKK, KRT27, DMBT1, DNAJA4, AOC3, CUX1,
GOLT1A, TIGD1, VAMP1, SLC6A2, TFPT, SLC25A13, RORC, UQCRHL, ALDOA, HTR1D, TSLIG3C, TRPM4, BPI, MYOM1, PPTC7, USHBP1, CCDC6, CRTAC1, GABRG3, SPRYD4, RNASE6, CYP4Z1, GABRB1, ZNF735, FRMPD1,
SF3B4, TF, IL17RB, FCGR1A, ERLN, B3GNT7, BAMBI, CERS3, BCAN, LRRC32, RNF208, TPD52L1, CLPSL2, RUNDC1, INPP5J, DLK1, HLA-DPB2, NDUFV2, ASIC2, PTGER2, GPR171, KLRF1, FOSB, SLC10A4, NDUFA12,
ADAMTS20, AHI1, SLCO4A1, SRCIN1, EIF4E1B, SEMA5A, MAGEF1, PHPT1, COL17A1, PPP1R3G, PAX8, SNX30, ZNF592, SLC7A8, OAT, FRMPD3, LIN28B, PRKAA2, SCG2, GLUL, SMIM10L2A, VSX2, MPPE1, KRTCAP2, S100PBP,
HAS1, LOC51145, BRS3, SHISA6, DNER, LOC148413, TNNT1, EML5, NUDCD3, RHOXF2B, OC90, PDXK, SBDS, UCMA, TUBA4A

Low expression (786):
MS4A12 C6orf141 PRSS16 SLC6A4 CLLU1 FAM227B SLC6A9 SPATS1 ZMYM5 SNRNP48 GALNT5 ZFP3 CNPPD1 SPAG11B ERC2-IT1 MGAT4D HUS1 CCSAP DDX3X CABP4 CDH5 CD5L OPRD1 SCP2D1 DSCC1
FPR2 TECTB NR2E3 POLG2 KANSL1L COL6A6 ZNF573 IL1R1 ALKBH2 DCLRE1C TMC3 MYLK3 CEP57 CT47A3 NDUFS5P2 MAML3 RECQL ZNF252P-AS1 BNIPL FAM13A-AS1 LIMD1 FAM187B SNAI2 HYLS1 SERPINB3
TTLL7 PIBF1 PHF6 ZNF813 ADRB3 SF3A3 MGC12916 PCBP1-AS1 TRIM5 LOC284837 CHRNB3 SIGLEC7 ITGA11 ZNF676 TSPEAR FAM177B MARF1 SPEM2 FANCM SERPINA10 SELE EFL1 KCND1 PTPRQ FEM1B
WNK4 ARSI MAB21L4 PXYLP1 ZDHHC15 TTC27 CDHR3 KREMEN2 NSMCE4A RAD18 LHX3 LOC727916 LINC01554 KLF10 PLRG1 NLRP11 AKNAD1 RNF187 RMP64 KRT39 TCAF2 ARL14EP TRIP4 NHLH2 POT1
ORC2 AIM2 TIFAB LOC440084 KCNJ4 MAGEC1 BCAR4 IVNS1ABP PUS3 DUOXA2 KLRD1 ZBTB2 MUC17 THUMPD2 DIMT1 CTAGE1 LINC03040 TM4SF4 ATP11B ESRRB GPRC5D KIAA1614 ANKRD49 ZNF845 ZNF432
SSMEM1 ZNF468 TLR10 OR13J1 ZNF486 ZNF829 KRT71 OR4K2 ALDH3B2 ZFP41 PPFIA1 PCDHB12 EFNB2 MEOX2 LRRC3C OVCH2 ZNF479 HEATR3 RPRD1B TMPRSS2 MUC21 IL21 OTOA DELEC1 PDS5A
LTB4R2 DDX31 TEKT3 LRCH2 CSNK2A1 TSKS ADAMTSL4-AS1 TRARG1 WRN LALBA MMP1 NANOGP1 SIGLEC5 CLEC2D RBM3 ZNF440 GPR151 CELA2B CENPW CD2 AREL1 PIK3CG EPSTI1 KLF13 GPR157
ZACN ZNF550 BMP5 CAPZA3 TSLIG3A BCLAF3 TRIM50 LINC00938 EIF4BP3 OR51F1 MYMK MYH4 ZNF675 ZNF2 GCSAM SLC16A7 CBX3 PABPC1P2 CD86 AKR1D1 REXO1L1P SH2D4A SFSWAP LILRB5 OR52N5
ADH4 KIF5B MED7 PCDHGB1 ZMAT2 FAM107B PRAM1 CNOT10 TMEM207 IL5 ZNF83 SNX29P2 ADPRS ZNF92 GPR20 RASA2 ZNF354B FLJ40712 HTRA4 WDR45 TMEM40 CEP57L1 LY6D WDR43 PLAUR
GRB7 SUN1 YIPF2 PPP2R3C SRFBP1 AMDHD2 ZCRB1 CCSER2 DNAAF6 SLC22A7 RBM39 NEUROD2 LOC643923 POM121L12 TAS2R60 SLC22A16 KRTAP15-1 MIR155HG KRTAP20-3 SPANXN2 C11orf71 CD46 AVIL CCDC57 SLC5A8
OR5B21 ZNF680 DMP1 MYNN MSMB ZSCAN1 KLF17 MIER1 OR6C74 SLC9A3 TNFRSF10D TMSB4XP8 MISP OXLD1 AK7 NKAPD1 ZNF649 HPS3 PIP5K1P1 KRTAP6-2 RNF139 GUSBP3 ZNF43 REN WDR89
ENPP6 C1orf210 TEX36-AS1 DUSP9 ZSCAN21 DHH LINC02875 H1-8 ZBP1 KLHL10 ZIK1 ZNF841 MTERF1 DYRK2 CENATAC EGLN1 AFF1 PUS7L ACRBP ZNF205 EIF1AX XAGE2 PRAC1 PPP1R12B KCNJ15
CAVIN4 ZNF420 DSC3 SLC30A7 WDR3 LOC100287704 CHRM1 MTG2 SGMS2 SKI NCBP1 ZBTB11 SFR1 VNN2 DNTTIP2 TULP3 VCX3A GRXCR2 NR5A2 DYTN FLJ23867 ASPN VN1R10P LSM8 ZNF56P
NDC1 ZNF733P MRS2 SBNO2 ZNF700 C9orf163 MED21 ZNF846 LY6G5B RBP3 ACTRT2 CCR9 CDK5R1 OR5I1 PHF7 LINC00999 SAMD10 GMEB1 ZNF614 LRRC71 AGXT2 MTIF3 SYTL3 GPR18 GCFC2
TOX4 TSGA10 PRR15L STOML3 SLC45A3 APOBEC3A UBE2J1 E2F7 CLUHP3 TXNL1 PAPPA ADAMTS17 CD1C ZNF230 DENND4A CCDC171 CPSF2 FIRRE HCAR1 SLC19A2 ZNF671 C19orf67 RAD50 PCDHGA9 AKAP10
COP1 GRIP1 LCE2C LAX1 MAK16 CYLC2 EIF5AL1 GJA3 RBP2 HOXD1 OVCA2 ZC3H10 ZNRF2 HOXB6 AUTS2 PDZRN3 CPA6 MDM2 ODF1 TNFSF13B DNAL4 PRADC1 ADGRF1 SLC39A14 H4C1
IPO13 RXFP3 CDKL3 SPINK1 SLC27A6 ZNF93 FOXD3 DCAF8L1 FAM174C FAAP20 OR4C16 ZNF28 EIF5A2 MYL2 MIPEP TAF8 SAA4 IL4I1 ZNF595 JUP ZNF799 CPB1 LCE1B FAM133B SMUG1
SAG SUMO4 KIAA1328 ATG3 ZNF3 LMO7DN MEX3D OTUD7A SLC17A7 SIGLEC11 MPZL2 TPT1 ZNF761 PRR25 SCRT2 ZNF705D FGD4 AFP OR2A14 CKM LOC100130357 DNAJC5B PAXIP1-AS2 SRSF10 SLC35D4
APOH OR8U1 FLJ45513 DEFB107B RPL7 ZNF610 LEAP2 ZCCHC7 LOC100132005 TSSK2 ZNF566 SPATA31D3 GMCL2 ACACA ATP1B1 ZNF485 FUZ LOC256374 NCF4 RPSA DOC2GP ATP13A3 HINT2 PARL CCN4
PEX1 MAGEA9 OTC OR1A1 PAEP EPOP PADI6 CYFIP1 SMNDC1 DUS1L OR2K2 NAB2 PLAGL2 CCL8 ADAMTS13 CEP78 NUP54 SLC26A2 ZNF791 JRKL ITLN1 MAP2K6 SPATA45 SEPTIN11 HORMAD2
AMH ZNF141 AGBL2 SFXN4 MIX23 NABP1 SCGB1D4 OTOR DOCK7 PYHIN1 MIRLET7BHG STX7 TMPRSS11E OR8A1 USP33 ZNF626 PLEKHA5 TXNDC16 PNN GATA4 ZNF268 RPL26L1 TP53INP2 P2RX2 CNTN5
LINC03122 IL18BP DNAJB7 GRXCR1 FRYL TEX55 MIR100HG WFDC13 ZNF529 MARCHF7 FAM25C LINC00917 PRSS8 SRP72 PCDHGA2 DKKL1 PIWIL3 ITGB6 NR6A1 LOC100130815 VENTX SNIP1 TMEM97 HIPK2 TMPRSS7
CNOT7 ZNF107 KCTD7 RPLP2 CYP11B2 PP12613 OR1G1 OR56B1 ZFP1 ZNF26 ING1 MTF1 CRYGN ZNF148 SP9 MAB21L2 ZNF804B FAM204A ARMS2 PRG2 SLC1A7 FAM216B TFAP2C PLEKHF2 MAP3K11
BMP15 KCTD9 GPHB5 OLIG3 LRRC18 ZNF233 SNX11 CDK15 TNNT2 N4BP2L2 ZNF507 BACH2 KERA RASGRP3 PLIN4 FATE1 ZNF442 ZNF823 RSPO1 USP48 ZNF302 ALDH1A2 RBBP5 TBC1D23 PLEKHN1
EXOC3L4 CILK1 ZNF880 KMT5A RSRC2 RPS15A MARVELD3 FANCF ESRRA CLCN6 IL17F ZNF780A MYD88 ABCE1 MRGPRE PART1 PEX13 RPP38 ORM2 ZNF736 MAS1 LOC619427 OPHN1 AQP10 LINC01191
GAS2L1P2 SFMBT2 ZNF430 CCL22 CLCA1 KPNA5 ZNF208 SNAI1 MFN1 PTPN2 ZNF727 ZNF501 BTBD18 CYP4Z2P OR7C2 DYRK1B KRTAP21-2 SDR16C6P CPTP ANKRD13A FOXI3 ZNF436 ABCC11 ZDHHC19 TRPA1
DYRK3 PIGM ZNF644 GGCX PLEKHO1 ERVW-1 IQCF5 IFNL3 CRB2 WDR75 APTX CDC42SE1 CARHSP1 WNT9A MTDH PUM3 PAX5 FAM76A ZBTB24 GATA5 PRB1 CCDC17 KLK12 TMPRSS11F ZNF383
TSBP1 MBD1 SENP6 ZBTB35 VSTM5 ZNF737 COMMD3 ARHGAP27 ARSJ ZNF625 SHOX2 SERPIND1 PUS7 GORAB RPL13AP20 ANXA13 AANAT WDR97 TMEM214 HOXB9 OR2S2 SNX18 SLC37A3 KRTAP19-7 FAM89B
ZNF223 ZNF962P ABRA SPANXA2-OT1 RBBP9 LOC100131479 ARL14 KLHL24 TTTY21 ZNF782 LINC00305 FLJ13744 ZNF324 MIA2 CYP27B1 GRHL2 NYNRIN IZUMO1 PSORS1C1 SPNS2 TRIM36 NXT1 SLC17A4 OR8I2 ART4
GRK7 ALDH3A2 ZNF728 IPO5 TAF7L ZNF416 LCN6 RHNO1 CTCFL ST14 OR6N2 KPRP ZNF263 VCF2 FER1L5 ZNF714 TNF CENPI RBPJL ZNF99 LYPLA1 EIF3E NEK8 AZGP1 KRTAP5-9
ZNF766 PIK3R5 PRRG2 DOK2 SEL1L2 BLZF1 SLC45A2 HIPK1 ADA2 TSKU IGSF9B RBM44 GATA2 H2BC9 RDH14 SH2D6 HAUS3 MATN4 OR52H1 OSBPL3 DPP4 NHSL3 NSFP1 FCER1A PGBD3
STAU2 SUFU LIN9 COPB1 C8orf76 WDR36 LOC653602 ZNF117 TEX101 CD200R1 NOL9
